microRNA set: Pheochromocytoma
Species: Homo sapiens
Database: miEAA, HMDD precursor

microRNAs (6):
- hsa-mir-96
- hsa-mir-183
- hsa-mir-101-1
- hsa-mir-483
- hsa-mir-101-2
- hsa-mir-210
